OMIM Gene-Disease Associations
Organism: Homo sapiens
Source: Harmonizome
Disease- or phenotype-causing gene mutations for heritable human diseases or phenotypes curated from biomedical publications

PACS1 (mental retardation, autosomal dominant 17)
GLI3 (greig cephalopolysyndactyly syndrome; An acrocephalosyndactylia that has_material_basis_in mutation in the GLI3 gene which results_in abnormal development located_in limb, located_in head, located_in face. (Human Disease Ontology, DOID_14761))
EYA1 (branchiootic syndrome 1)
TRMU ({deafness, mitochondrial, modifier of})
PAX3, PAX7 (rhabdomyosarcoma 2, alveolar)
GDF3 (klippel-feil syndrome 3, autosomal dominant)
GFM1 (combined oxidative phosphorylation deficiency 1)
PGAM2 (glycogen storage disease x)
MLH1 (colorectal cancer, hereditary nonpolyposis, type 2)
FBLN5 (cutis laxa, autosomal dominant 2)
GJA1 (atrioventricular septal defect 3)
GAMT (cerebral creatine deficiency syndrome 2)
COPD (pulmonary disease, chronic obstructive, severe early-onset)
SOX9 (campomelic dysplasia; An osteochondrodysplasia that has_material_basis_in a mutation in chromosome 17 which results_in bowing in the located_in tibia or located_in femur. (Human Disease Ontology, DOID_0050463))
HBFQTL2 (fetal hemoglobin quantitative trait locus 2)
AKAP9 (long qt syndrome-11)
MYH7 (myopathy, myosin storage)
RAX2 (macular degeneration, age-related, 6)
GLB1 (gm1-gangliosidosis, type iii)
GNA11 (hypocalcemia, autosomal dominant 2)
KLF6, MAD1L1 (prostate cancer, somatic)
PEX13 (peroxisome biogenesis disorder 11a (zellweger))
LOAS ({leber optic atrophy, susceptibility to})
ALS2 (amyotrophic lateral sclerosis 2, juvenile; A type of ALS with juvenile onset caused_by mutation located_in alsin gene located_in chromosome 2. (Human Disease Ontology, DOID_0060194))
FBLN5 (cutis laxa, autosomal recessive, type ia)
SERPING1 (angioedema, hereditary, types i and ii)
NME8 (ciliary dyskinesia, primary, 6)
FTO ([body mass index qtl14])
CYP4F22 (ichthyosis, congenital, autosomal recessive 5)
CHDT3 (congenital heart defects, multiple types, 3)
